ZNF326 (zinc finger protein 326)
Homo sapiens, ChEA3, Enrichr query co-occurrence library

Content: the 300 genes that most often appear with the factor in gene lists submitted for enrichment analysis

Co-occurring genes (299):
NCOA3 SFPQ HNRNPU BCLAF1 HNRNPA2B1 HNRNPH1 DHX9 FUBP1 HNRNPD SRSF1 HNRNPM LUC7L3 SYNCRIP HNRNPA3 DHX15 MATR3 SRSF7 LRIG1 NUCLEOLIN TARDBP SRSF3 FUS SRSF10 HNRNPR RBM39
TMPO HSP90AA1 EPRS1 PXDN TRA2A TOP1 SRSF11 MRPS7 HNRNPDL TRA2B BHLHE40 HOOK2 SRSF6 TIA1 DDR2 HNRNPH3 DDX5 PNN COLEC11 SLTM SF3B1 DDX17 HSPH1 DDX21 AURKB
HNRNPA1 TRAF3 HOOK1 SERBP1 SREK1 HNRNPC HSPA8 VIM POLR1G NPM1 PTBP2 IVNS1ABP RBM25 DDX3X PDPK1 NOP58 DNAJA1 CHD6 YTHDC1 JUN MKI67 ATRX RBMX DEK LMNB1
PRRC2C INSL6 PRNP TAF15 GTPBP4 EGR1 PABPC1 SMC4 XPO1 CCAR1 EIF6 CTDSP2 PRPF38B FLNB KHDRBS1 MBNL1 NASP MCM2 PITRM1 HNRNPAB SMC3 AHNAK KPNA2 POLR1B CPSF6
PRP4K ILF3 YBX1 RANBP2 TOP2A MYEF2 SRSF2 NIPBL HSPD1 ZFP36L1 PRKCSH LBR TFRC HHAT PRPF40A PSPC1 FANCA MTDH CHORDC1 RBM26 CELSR1 THRAP3 HSP90AB1 TCERG1 CDKN1A
CISD2 HNRNPK RPS24 SRSF5 ITM2C ACTN1 HNRNPA0 U2SURP HMGB1 HSP90B1 TOP2B PSIP1 CHD4 SRRM2 PARP1 G3BP2 RBBP6 SMCHD1 HSPA5 CDK1 SLC38A2 STMN1 HSPA9 CAPRIN1 HMGB2
PHIP MACF1 DDX6 NAA15 THOC2 FOS SPTBN1 RBM14 DDX46 SERPINB8 ATP2A2 NONO TBL1XR1 DPYSL2 LMNA MRPS12 SMARCA5 TPR ZRANB2 HNRNPL KTN1 KPNB1 CIRBP ANXA2 EZH2
SAFB PNISR ACTB NUFIP2 DNPEP SMC2 NOP56 HSPB1 TUBB2A YBX3 GNPDA1 MYH9 LUC7L2 ZNF638 DST PTBP1 CHD1 WSB1 SON NUCKS1 MYH10 TNPO1 MACROH2A1 ANP32E CHD7
AKAP12 ACIN1 CDC5L ILF2 YWHAZ CACYBP ZFR PHGDH OGT PSAT1 MYO1B ARGLU1 KHSRP MSH6 RRM2 HNRNPF G3BP1 CD44 NAP1L1 EIF4G2 ARID1A FASN PCBP2 KIF5B ZMYND8
EIF5 MYC CDC7 EIF5B XRN2 RBM15 PPP1R12A DDIT4 SLC2A1 HDAC2 EWSR1 BASP1 PKN1 ARID4B CHD2 WNK1 NKTR YLPM1 CSTF3 MAT2A MSI2 CBX5 SCAF11 LUC7L CELF2
ID2 PBRM1 MCM6 ENAH AHCTF1 PIGU TRIM33 NFIB ID3 CHEK2 HSPA4 RBBP4 OSBPL8 GTF2I DMTF1 POPDC1 PLPPR3 MCM3 NFAT5 KLF6 MCM4 SRRM1 TIAL1 RALY FIP1L1
PDS5B PKM GNL3 CLTC MTF2 RAN SMC1A JMJD1C ANLN PUM1 RTN4 POLR2A ADNP TXNIP MARCKSL1 TNS3 PIK3R1 PLEC PPIG EZR SSB FXR1 CTNNB1 TINAGL1
